SESTD1
Homo sapiens, miEAA, miRTarBase mature

microRNAs (56):
- hsa-miR-4652-3p
- hsa-miR-4528
- hsa-miR-4651
- hsa-miR-6782-5p
- hsa-miR-4668-5p
- hsa-miR-195-5p
- hsa-miR-3936
- hsa-miR-16-5p
- hsa-miR-15a-5p
- hsa-miR-5197-5p
- hsa-miR-4422
- hsa-miR-371a-5p
- hsa-miR-8071
- hsa-miR-21-5p
- hsa-miR-148b-3p
- hsa-miR-3180
- hsa-miR-1276
- hsa-miR-3180-3p
- hsa-miR-15b-5p
- hsa-miR-3165
- hsa-miR-92a-2-5p
- hsa-miR-4524b-5p
- hsa-miR-4668-3p
- hsa-miR-6732-5p
- hsa-miR-3196
- hsa-miR-3150a-5p
- hsa-miR-646
- hsa-miR-3151-5p
- hsa-miR-552-5p
- hsa-miR-148a-3p
- hsa-miR-3926
- hsa-miR-4523
- hsa-miR-3150b-5p
- hsa-miR-548s
- hsa-miR-103b
- hsa-miR-6816-5p
- hsa-miR-7110-5p
- hsa-miR-130b-3p
- hsa-miR-374b-5p
- hsa-miR-6752-5p
- hsa-miR-503-5p
- hsa-miR-608
- hsa-miR-6766-5p
- hsa-miR-19b-3p
- hsa-miR-424-5p
- hsa-miR-4483
- hsa-miR-548c-3p
- hsa-miR-6880-5p
- hsa-miR-374a-5p
- hsa-miR-548e-5p
- hsa-miR-4524a-5p
- hsa-miR-497-5p
- hsa-miR-6838-5p
- hsa-miR-6842-5p
- hsa-miR-1293
- hsa-miR-6756-5p
